Organism: Homo sapiens
Source: miEAA, miRPathDB GO Biological process mature

microRNAs (13):
- hsa-miR-497-5p
- hsa-miR-214-3p
- hsa-miR-3152-3p
- hsa-miR-15b-5p
- hsa-miR-424-5p
- hsa-miR-21-5p
- hsa-miR-203a-3p
- hsa-miR-6838-5p
- hsa-miR-365a-3p
- hsa-miR-625-3p
- hsa-miR-16-5p
- hsa-miR-15a-5p
- hsa-miR-195-5p

microRNA set: protein localization to vacuole
